Organism: Homo sapiens
Source: miEAA, miRTarBase mature

microRNAs (1):
- hsa-miR-320a-3p

microRNA set: SNRPG
